Set: Norovirus Hu/GII-4/CUK-3/2008/KR capsid protein
Species: Homo sapiens
Database: Enrichr library Virus-Host PPI P-HIPSTer 2020
Set type: human proteins that interact, or are predicted to interact, with a virus or viral protein
Resource: http://phipster.org/

Genes (54):
PFAS, EZR, ARHGEF4, GRB2, LILRB1, NFKB1, TRIM21, TERF2, CDK2, BRCA1, PSMB6, KIR3DS1, APP, SQSTM1, YWHAB, TERF1, CTNNB1, FN1, STAT1, CD8A, YWHAQ, GRK2, ITGA4, CSNK2A1, B2M,
SUMO1, YWHAZ, UBC, TARS1, RELA, TRIB3, PIK3R1, EP300, ATM, THBS1, YWHAG, YWHAH, UBD, LGALS1, SFN, EGFR, VCAM1, BAG3, SRC, STAT3, MSN, LILRB2, ERBB2, YWHAE, AP2A1,
ENO1, NPM1, ERBB3, SUMO2
